# germ plasm assembly

Organism: Danio rerio
Source: ZFIN single-gene phenotypes, by affected structure or process
Aspect: biological process

The aggregation, arrangement and bonding together of a set of components to form the germ plasm, the differentiated cytoplasm associated with an oocyte, egg or early embryo that will be inherited by the cells that will give rise to the germ line.

Genes whose perturbation gives this phenotype (1):
- buc (bucky ball): (process quality) buc<p106re/p106re> ZDB-PUB-090309-1

Identifier: GO:0007315
Parent terms: is a cytoplasm organization; is a cellular component assembly; part of oocyte anterior/posterior axis specification
Child terms with annotated genes: germ plasm RNA localization (1)
